Organism: Homo sapiens
Source: DisGeNET, all sources
Class: Finding

Score 0.1 to 0.3 (216):
ABL1, JAG1, ANK1, ARVCF, RERE, ATRX, BRCA1, BRCA2, BUB1B, CDC42, CDK6, CHD4, AP1S1, CLTC, COMT, CRMP1, DHCR7, DLX4, DYNC1H1, DYNC1I2, DPYD, DVL1, DVL3, PHC1, MEGF8,
ERCC4, EVC, FANCA, FANCC, FANCD2, FANCE, BPTF, FANCB, FANCF, FANCG, FGFR2, FLII, FZD2, GATA1, GATA4, GJA1, GP1BB, HBB, HNRNPK, HNRNPU, HSD17B4, IGF1R, KIF11, LIG4, MECP2,
MEF2C, MEIS2, MYCN, NBN, NONO, ROR2, OCRL, PCNT, PEX1, PEX6, PEX7, PEX10, PEX12, PEX13, PEX14, PIGA, PMM2, POLA1, PTCH1, PEX19, PEX2, PEX5, RAD51, RAD51C, RREB1,
STIL, SLC16A2, SMS, TAF13, MAP3K7, TBX1, TBCD, TBX6, TCF4, TFAP2A, TRIO, HIRA, UBE2A, UFD1, WNT5A, XRCC2, XRCC4, ZIC2, ZNF148, USP9X, KDM5C, TRRAP, PEX3, AP3B1, CDK13,
PEX11B, CACNA1G, HERC1, KYNU, RAB11B, COPB2, TRIP12, EFTUD2, COG1, PEX16, EIF2AK3, PIGL, ADAMTS3, SEC24C, CEP135, ADAMTSL2, HDAC4, ZEB2, FIG4, KIF14, HUWE1, PQBP1, CERT1, CD96, MAD2L2,
DEAF1, EBP, RAI1, SEPTIN9, MAPRE2, TLK2, CIT, POLR3A, IL1RAPL1, PUF60, CEP152, IQSEC2, PHF8, ANKLE2, MAPK8IP3, NCAPD3, SPECC1L, MED13L, EXOSC2, PIGN, RTTN, SIN3A, PARS2, C2CD3, AUTS2,
AHDC1, PGAP2, CCDC22, UBE2T, ANKRD11, PYCR2, DONSON, NSDHL, RDH11, RLIM, TMCO1, QRICH1, PHIP, IFT57, FANCL, RFWD3, SETD5, ATAD3A, FANCI, TRAPPC14, PIGV, PEX26, VAC14, CDK5RAP2, MCTP2,
CPAP, ZC4H2, KLHL7, KNL1, SELENON, GATAD2B, ARID1B, WDR35, FANCM, ALX4, STEEP1, NXN, BCL11B, THOC6, MCPH1, PALB2, EHMT1, CEP63, ASXL3, BRIP1, BLTP1, UQCC2, SLX4, PIGO, MFSD2A,
PIGY, UBE3B, COG7, PGAP3, ADAT3, TOE1, B3GLCT, SASS6, ASXL1, JMJD1C, ASPM, CHAMP1, KANSL1, PIGW, WDR62, CTU2

Disease: Upward slant of palpebral fissure
UMLS: C0423109
